# retinitis pigmentosa 66

Organism: Homo sapiens
Source: Rat Genome Database disease ontology annotations
Evidence codes: IAGP association of genotype and phenotype

A retinitis pigmentosa that has material basis in mutation in the RBP3 gene on chromosome 10q11.

Genes annotated directly (1):
- RBP3 (retinol binding protein 3): IAGP from ClinVar; IAGP from OMIM; IAGP from ClinVar PMID:19074801; 3 more

Identifier: DOID:0110393
Synonyms: RBP3-RELATED DISORDERS; RP66
Parent terms: is a retinitis pigmentosa
